ribosome
Macaca mulatta, Gene Ontology annotations

An intracellular organelle, about 200 A in diameter, consisting of RNA and protein. It is the site of protein biosynthesis resulting from translation of messenger RNA (mRNA). It consists of two subunits, one large and one small, each containing only protein and RNA. Both the ribosome and its subunits are characterized by their sedimentation coefficients, expressed in Svedberg units (symbol: S). Hence, the prokaryotic ribosome (70S) comprises a large (50S) subunit and a small (30S) subunit, while the eukaryotic ribosome (80S) comprises a large (60S) subunit and a small (40S) subunit. Two sites on the ribosomal large subunit are involved in translation, namely the aminoacyl site (A site) and peptidyl site (P site). Ribosomes from prokaryotes, eukaryotes, mitochondria, and chloroplasts have characteristically distinct ribosomal proteins.

Identifier: GO:0005840
Parent terms: is a intracellular membraneless organelle
Child terms with annotated genes: organellar ribosome (77); cytosolic ribosome (209); ribosomal subunit (258)
Aspect: cellular component
Evidence codes: IBA biological aspect of ancestor; IEA electronic annotation; ISS sequence or structural similarity

Genes annotated directly (4):
- MRPS7 (mitochondrial ribosomal protein S7): is active in, IBA
- RPL22 (ribosomal protein L22): located in, IEA | is active in, IEA
- NR0B1 (nuclear receptor subfamily 0 group B member 1): located in, IEA; ISS
- HSPA14 (heat shock protein family A (Hsp70) member 14): colocalizes with, IBA; IEA

Genes annotated directly: located in, IEA (224):
GUCA1B, A0A5F8A401, LOC114669857, RPL36AL, A0A1D5QVT1, A0A5F8A726, F7ELU1, A0A5F8A6F1, RPL8, RPL37, F7A4F5, A0A5F8AC81, NCK1, RPLP1, RPS8, F7FQS5, RPL17, A0A5F7ZP71, RPL19, LOC706087, LOC106999718, RPL23A, F6WSW4, RPL22L1, MRPS15,
F7HPA0, A0A1D5R9V0, MRPL36, F6QKX9, MRPL35, SLC25A10, A0A5F8ABB8, A0A5F8AAV9, LOC699375, A0A1D5QMI1, A0A5F8APW3, CUL7, LOC710287, MRPL34, MRPL20, MRPS2, RPL9, LOC114676316, RPS26, RPS7, CALR, LOC713991, RPS11, RPLP2, NUFIP2,
MRPL2, F7GE93, F7G7L4, A0A5F7ZAE3, MRPS5, RPSA, F7HDW5, RPL39, LOC703455, RPS20, A0A1D5QQN2, A0A5F8A474, MRPL3, RPL32, F7HLU4, RPL35A, MRPS10, A0A5F7ZPG1, ERGIC1, A0A5F7ZHN2, RPL13, RPL11, A0A1D5QKP7, A0A5F7ZP47, RPL6,
MRPS11, MRPL16, LOC711174, RPS27, MRPS6, A0A5F8AV28, RPS24, MRPL33, HNRNPH2, PSMA6, LOC700872, RPL15, LOC717246, RPS29, MRPL18, A0A5F8A1K2, LOC107000809, FAU, RPS17, FXR1, MRPL22, A0A5F8AHB1, RPS27L, ZNF514, MRPS18B,
UBA52, RPS15, MRPL11, MRPL27, CPEB1, RPL37A, LOC719242, LOC106998255, RPL4, RPL23, A0A5F8AHF7, F7GU88, EEF2, A0A5F8AD93, MRPS16, A0A5F8A6X4, MRPL14, A0A5F7ZRJ2, LOC703648, RPL26L1, A0A5F7Z8J8, F7HF18, RPL5, F7GUF9, RPS3,
MRPS23, RWDD2B, LOC696134, LOC694067, LOC718640, F6UCW2, RPS18, LOC720019, RPL31, A0A5F8AKG3, A0A5F8A012, LOC702514, EIF4G1, RPL27, A0A5F7ZU82, A0A1D5Q9Q2, RPL36, RPL34, RPS21, RPL21, F7FBJ0, A0A5F8AT36, MRPL48, RPS6, MRPS18C,
RPS19, A0A5F7Z703, LOC706532, LOC114670812, F7HF43, A0A1D5QTI7, F7GX65, A0A5F8AKE5, F6SPM3, F7HNN5, MRPS30, MRPL23, RPS4Y2, LOC711318, A0A5F8ADS7, RPL38, A0A5F7ZK49, A0A5F7ZN65, RPS2, LOC693573, A0A5F8AEM8, MRPS14, A0A5F8ACZ9, MRPL21, MRPL49,
MRPL24, LOC712267, LOC709201, ELOA, RPL3L, ARL6IP1, A0A5F7ZMM2, RPL26, RPS12, RPL35, RPL14, RPS14, RPL10, RPS16, MRPS17, MRPS9, RPL12, A0A1D5QNX0, F6TYF1, RPL27A, RPS15A, A0A5F7ZSJ7, MRPL9, MRPL12, MRPL17,
RPL29, RPS27A, MRPL19, LOC712987, A0A1D5R394, A0A5F8ACU3, RPL41, RPS13, RPL18A, MRPL37, MRPS18A, LOC706496, LOC704394, F6W0F3, LOC704510, RPL28, LOC718909, F7D723, RPL18, F7CL83, LOC707414, MRPS21, RPL3, A0A5F8A1R6

Genes annotated directly: located in, IEA | part of, IEA (4):
- RPS4X (ribosomal protein S4 X-linked)
- RPS4Y1 (ribosomal protein S4 Y-linked 1)
- RPS28 (ribosomal protein S28)
- RPL10L (ribosomal protein L10 like)

Genes annotated directly: is active in, IBA | located in, IEA (9):
A0A5F7ZJ57 A0A5F8AF04 LOC698713 MRPL13 MRPL4 MRPS12 RPL13A RPS23 RPS5

Further genes annotated to more specific terms (83):
- A0A1D5Q6B6
- A0A1D5QLL8
- A0A5F7Z8N6
- A0A5F7ZBU0
- A0A5F7ZXZ8
- A0A5F7ZZZ8
- A0A5F8AR04
- ABCE1 (ATP binding cassette subfamily E member 1)
- APOD (apolipoprotein D)
- ASCC2 (activating signal cointegrator 1 complex subunit 2)
- ASCC3 (activating signal cointegrator 1 complex subunit 3)
- CHCHD1 (coiled-coil-helix-coiled-coil-helix domain containing 1)
- DAP3 (death associated protein 3)
- DDX3X (DEAD-box helicase 3 X-linked)
- DHX29 (DExH-box helicase 29)
- F6SB08
- F6XUU3
- F6Y2W7
- F7DZT6
- F7EK10
- F7FNK7
- F7GMK6
- F7HLL9
- GADD45GIP1 (GADD45G interacting protein 1)
- GCN1 (GCN1 activator of EIF2AK4)
- GSPT1 (G1 to S phase transition 1)
- HBS1L (HBS1 like translational GTPase)
- ISG15 (ISG15 ubiquitin like modifier)
- LARP4 (La ribonucleoprotein 4)
- LOC695218 (small ribosomal subunit protein eS25)
- LTN1 (listerin E3 ubiquitin protein ligase 1)
- MRPL1 (mitochondrial ribosomal protein L1)
- MRPL10 (mitochondrial ribosomal protein L10)
- MRPL15 (mitochondrial ribosomal protein L15)
- MRPL28 (mitochondrial ribosomal protein L28)
- MRPL30 (mitochondrial ribosomal protein L30)
- MRPL32 (mitochondrial ribosomal protein L32)
- MRPL38 (mitochondrial ribosomal protein L38)
- MRPL39 (mitochondrial ribosomal protein L39)
- MRPL40 (mitochondrial ribosomal protein L40)
- MRPL41 (mitochondrial ribosomal protein L41)
- MRPL42 (mitochondrial ribosomal protein L42)
- MRPL43 (mitochondrial ribosomal protein L43)
- MRPL44 (mitochondrial ribosomal protein L44)
- MRPL46 (mitochondrial ribosomal protein L46)
- MRPL47 (mitochondrial ribosomal protein L47)
- MRPL50 (mitochondrial ribosomal protein L50)
- MRPL51 (mitochondrial ribosomal protein L51)
- MRPL52 (mitochondrial ribosomal protein L52)
- MRPL53 (mitochondrial ribosomal protein L53)
- MRPL54 (mitochondrial ribosomal protein L54)
- MRPL55 (mitochondrial ribosomal protein L55)
- MRPL57 (mitochondrial ribosomal protein L57)
- MRPS22 (mitochondrial ribosomal protein S22)
- MRPS25 (mitochondrial ribosomal protein S25)
- MRPS26 (mitochondrial ribosomal protein S26)
- MRPS27 (mitochondrial ribosomal protein S27)
- MRPS28 (mitochondrial ribosomal protein S28)
- MRPS31 (mitochondrial ribosomal protein S31)
- MRPS34 (mitochondrial ribosomal protein S34)
- MRPS35 (mitochondrial ribosomal protein S35)
- MTG2 (mitochondrial ribosome associated GTPase 2)
- NEMF (nuclear export mediator factor)
- NUDT3 (nudix hydrolase 3)
- PELO (pelota mRNA surveillance and ribosome rescue factor)
- RIOK3 (RIO kinase 3)
- RNF10 (ring finger protein 10)
- RNF14 (ring finger protein 14)
- RNF25 (ring finger protein 25)
- RPL10A (ribosomal protein L10a)
- RPL24 (ribosomal protein L24)
- RPL30 (ribosomal protein L30)
- RPL7 (ribosomal protein L7)
- RPL7A (ribosomal protein L7a)
- RPL7L1 (ribosomal protein L7 like 1)
- RPS10 (ribosomal protein S10)
- RPS25 (ribosomal protein S25)
- RPS9 (ribosomal protein S9)
- SCRN2 (secernin 2)
- UBB (ubiquitin B)
- UBC (ubiquitin C)
- USP10 (ubiquitin specific peptidase 10)
- ZCCHC17 (zinc finger CCHC-type containing 17)
